# Signaling By EGFR In Cancer R-HSA-1643713

Organism: Homo sapiens
Source: Enrichr library Reactome 2022
Set type: genes taking part in a curated pathway
Resource: https://reactome.org/download-data

Genes (24):
CBL, HBEGF, EGF, SHC1, AREG, PIK3R1, PLCG1, UBA52, EGFR, RPS27A, UBC, BTC, UBB, EREG, GRB2, PIK3CA, HSP90AA1, SOS1, TGFA, EPGN, HRAS, PIGU, CDC37, NRAS
